Organism: Xenopus laevis
Source: Gene Ontology annotations
Aspect: molecular function
Evidence codes: IEA electronic annotation; ISS sequence or structural similarity

Genes annotated directly (1):
- cdk5.L: enables, ISS

Genes annotated directly: enables, IEA (15):
brsk2.L, brsk2.S, csnk1d.L, csnk1d.S, csnk1e.L, csnk1e.S, gsk3a.L, gsk3a.S, gsk3b.L, gsk3b.S, mark1.L, mark1.S, mark2.L, prkaa1.L, prkaa2.S

GO term: tau-protein kinase activity
Catalysis of the reaction: ATP + tau-protein = ADP + O-phospho-tau-protein on serine and threonine residues.
Identifier: GO:0050321
Synonyms: [Tau protein] kinase activity
Parent terms: is a protein serine/threonine kinase activity
